Relations of Homo sapiens GRK5 in MSigDB transcription factor motif sets, through Pathway Commons

GRK5 has its expression controlled by EBF2; ETS2; FOXF2; FOXO4; GTF3A; HNF1A; HNF4A; KAT2B; LEF1; MAZ; MYB; MYOD1; NRF1; REL; RELA; REPIN1; RUNX1; SOX9; SPZ1; SRY; STAT1; TFAP4; UBP1; VDR.